GO term: glutathione catabolic process
Species: Bos taurus
Database: Gene Ontology annotations
Description: The chemical reactions and pathways resulting in the breakdown of glutathione, the tripeptide glutamylcysteinylglycine, which acts as a coenzyme for some enzymes and as an antioxidant in the protection of sulfhydryl groups in enzymes and other proteins.
Identifier: GO:0006751
Synonyms: glutathione breakdown; glutathione catabolism; glutathione degradation
Parent terms: is a glutathione metabolic process; is a modified amino acid catabolic process; is a sulfur compound catabolic process
Aspect: biological process
Evidence codes: IBA biological aspect of ancestor; IEA electronic annotation; ISS sequence or structural similarity

Genes annotated directly (7):
- OPLAH (5-oxoprolinase, ATP-hydrolysing): involved in, IBA; IEA
- CHAC2 (ChaC glutathione specific gamma-glutamylcyclotransferase 2): involved in, IEA; IBA
- GGT1 (gamma-glutamyltransferase 1): involved in, IEA; IBA
- GGT7 (gamma-glutamyltransferase 7): involved in, IEA; IBA
- CHAC1 (ChaC glutathione specific gamma-glutamylcyclotransferase 1): involved in, IEA
- GGT5 (gamma-glutamyltransferase 5): involved in, IEA
- DPEP1 (dipeptidase 1): involved in, ISS
